Organism: Danio rerio
Source: FishEnrichr library GO Biological Process 2018
Set type: genes annotated to a Gene Ontology biological process

Genes (14):
dlg1a, dlg1b, pick1, grna, scrib, chrna1, smo, nherf1a, musk, dlg3, dag1, dlg4b, dlg2, erbin

Gene set: receptor clustering (GO:0043113)
